Organism: Homo sapiens
Source: Enrichr library DisGeNET
Set type: genes associated with a disease
Resource: https://www.disgenet.org

Genes (56):
- ALPL (alkaline phosphatase, biomineralization associated)
- ANOS1 (anosmin 1)
- AP4E1 (adaptor related protein complex 4 subunit epsilon 1)
- B3GALNT2 (beta-1,3-N-acetylgalactosaminyltransferase 2)
- CCDC141 (coiled-coil domain containing 141)
- CHD7 (chromodomain helicase DNA binding protein 7)
- CTNS (cystinosin, lysosomal cystine transporter)
- DLEC1 (DLEC1 cilia and flagella associated protein)
- DUSP6 (dual specificity phosphatase 6)
- EIF4A3 (eukaryotic translation initiation factor 4A3)
- FEZF1 (FEZ family zinc finger 1)
- FGF17 (fibroblast growth factor 17)
- FGF8 (fibroblast growth factor 8)
- FGFR1 (fibroblast growth factor receptor 1)
- FHL1 (four and a half LIM domains 1)
- FKRP (fukutin related protein)
- FKTN (fukutin)
- FLRT3 (fibronectin leucine rich transmembrane protein 3)
- GMPPB (GDP-mannose pyrophosphorylase B)
- GNRH1 (gonadotropin releasing hormone 1)
- GNRHR (gonadotropin releasing hormone receptor)
- HESX1 (HESX homeobox 1)
- HS6ST1 (heparan sulfate 6-O-sulfotransferase 1)
- HTT (huntingtin)
- IL17RD (interleukin 17 receptor D)
- KISS1 (KiSS-1 metastasis suppressor)
- KISS1R (KISS1 receptor)
- LARGE1 (LARGE xylosyl- and glucuronyltransferase 1)
- LMNA (lamin A/C)
- NSMF (NMDA receptor synaptonuclear signaling and neuronal migration factor)
- OCRL (OCRL inositol polyphosphate-5-phosphatase)
- P4HB (prolyl 4-hydroxylase subunit beta)
- PLXND1 (plexin D1)
- POMGNT1 (protein O-linked mannose N-acetylglucosaminyltransferase 1 (beta 1,2-))
- POMT1 (protein O-mannosyltransferase 1)
- POMT2 (protein O-mannosyltransferase 2)
- PROK2 (prokineticin 2)
- PROKR2 (prokineticin receptor 2)
- REV3L (REV3 like, DNA directed polymerase zeta catalytic subunit)
- RNF6 (ring finger protein 6)
- SEC24D (SEC24 homolog D, COPII component)
- SEMA3A (semaphorin 3A)
- SIN3A (SIN3 transcription regulator family member A)
- SLC2A3 (solute carrier family 2 member 3)
- SMAD4 (SMAD family member 4)
- SOX10 (SRY-box transcription factor 10)
- SPRY4 (sprouty RTK signaling antagonist 4)
- SRD5A2 (steroid 5 alpha-reductase 2)
- TAC3 (tachykinin precursor 3)
- TACR3 (tachykinin receptor 3)
- TGFBR2 (transforming growth factor beta receptor 2)
- TOR1A (torsin family 1 member A)
- TSPYL1 (TSPY like 1)
- WDR11 (WD repeat domain 11)
- WRN (WRN RecQ like helicase)
- WWOX (WW domain containing oxidoreductase)

Set: Abnormality of the voice
